Cancer cell, Bone marrow, Acute Myeloid Leukemia
Homo sapiens, CellMarker 2.0

Cell Ontology: CL:0001064
Papers: Development and Validation of a Combined Glycolysis and Immune Prognostic Model for Melanoma. Frontiers in immunology 2021 (PMID 34659201)
Tissue: Bone marrow
Condition: Acute Myeloid Leukemia

Marker genes (1):
- IFITM1 (interferon induced transmembrane protein 1): experiment (PMID 34659201)
